Organism: Homo sapiens
Source: Enrichr library Rummagene signatures
Set type: gene sets mined from supplementary tables of open-access papers
Resource: https://rummagene.com/

Labelled up (1027):
AASDH AASS ABHD10 ABL2 ABRAXAS2 ACBD3 ACSL4 ACTRT3 ACVR1C ACVR2A ADAP2 ADAT1 ADO ADPRM AGFG2 AGGF1 AGMO AKAP12 AKAP5 ALG10 ALG10B ALS2 AMACR AMMECR1 AMPD3
AMPH ANAPC10 ANKRA2 ANKRD40 ANKRD42 ANKRD46 ANKRD65 AP1S3 AP4E1 AP5S1 APC AREL1 ARG2 ARHGAP26 ARL13B ARL5A ARL5B ARL6 ARL6IP6 ARMC1 ARMCX1 ARMCX5 ARMCX5-GPRASP2 ARNT2 ARRDC4
ARSK ASAH2 ASB3 ASB6 ASPHD2 ASPNAT ASTE1 ATAD2 ATAD5 ATG2B ATL2 ATP6V0A2 ATRX ATXN1L AUH B3GALNT1 B4GALT6 BBS10 BBS5 BBS7 BCL2L15 BCLAF1 BICD1 BIRC3 BLOC1S5
BMAL2 BOD1L1 BPGM BSN BTAF1 BTBD10 BTN2A1 BTN2A2 BTN2A3P BUD13 C5 CA13 CAAP1 CAB39 CACHD1 CAND2 CAPN6 CASP8AP2 CCBE1 CCDC121 CCDC126 CCDC138 CCDC15 CCDC163 CCDC171
CCDC174 CCDC28A CCDC59 CCDC82 CCDC88A CCNE2 CCNJ CCNT1 CCP110 CCSAP CD83 CDC14B CDC14C CDC23 CDC25A CDC37L1 CDC40 CDC5L CDH19 CDK20 CDK5R1 CDKL5 CDON CENPC CENPL
CENPQ CENPV CEP120 CEP19 CEP44 CEP83 CEP97 CFAP20 CFAP65 CFHR1 CFHR2 CGGBP1 CGRRF1 CHAC2 CHAF1B CHAMP1 CHIC1 CHIC2 CHMP1B CHN1 CHRFAM7A CHRNA7 CHUK CLCN5 CLDND1
CLSPN CNEP1R1 CNOT8 COMMD2 COQ10A COQ10B CPM CRACD CREBRF CREG2 CRISPLD1 CRLF3 CROT CSGALNACT2 CSNK1G1 CSRNP2 CSTF2T CTH CTSO CTTNBP2NL CUL5 CWC22 CYB5R4 CYBB CYP27A1
CYP2U1 DBR1 DCAF17 DCLRE1A DCLRE1B DCP1A DDHD1 DDN DDX59 DENND2C DENND5B DEPDC1 DEPDC7 DGKE DHX30 DHX35 DISP1 DLK2 DLL4 DMRT2 DNA2 DNAJC12 DNAJC24 DNAJC27 DNMBP
DOCK8 DOLPP1 DOP1A DPF3 DPYSL3 DSCC1 DSEL DTWD1 DTWD2 DUSP11 DUSP18 DYRK3 DZANK1 E2F7 EAF1 EDRF1 EEF1AKMT1 EFCAB12 EFCAB6 EFCAB7 EFNB1 EHD3 EIF1B EIF2AK3 EIF5A2
ELAVL2 ELOVL3 ELOVL4 ELOVL7 EML5 EML6 ENDOD1 ENO2 ENOX2 ENPP4 ENTPD7 EOGT EPC2 ERCC3 ERCC4 ERCC6L2 ESCO2 ESF1 ETAA1 EVC EXO1 EXOC8 EXOG EXOSC6 EXOSC9
F2RL1 F3 FAM124A FAM169A FAM174A FAM184A FAM221A FAM222A FAM222B FAM234B FAM76B FAM91A1 FANCM FASTKD1 FASTKD3 FBXL3 FBXO21 FBXO28 FBXO33 FBXO38 FBXO43 FBXO45 FBXW7 FICD FIGNL1
FKRP FMNL2 FNDC3A FNIP2 FOXD1 FOXD3 FOXI3 FRMD5 FRS3 FYN FYRD1 FZD8 FZD9 GABPA GCH1 GDPD1 GEMIN2 GFPT1 GID4 GIN1 GIT2 GJA3 GJC1 GLB1L3 GLCE
GLRB GLYAT GMCL1 GMCL2 GNE GOLT1B GORAB GOSR1 GPALPP1 GPAM GPATCH11 GPR156 GPR161 GPR176 GPR27 GPR75-ASB3 GPRASP2 GRK5 GRPEL2 GSDME GTF2B GTF2H2 GTF2H2C GTF2H2C_2 GTF2H3
GTPBP8 HACE1 HAND1 HAS3 HAUS3 HAUS6 HBEGF HCFC2 HEATR6 HELB HELQ HERC3 HERPUD2 HHEX HHIP HLA-DMB HLX HMGCLL1 HMGXB4 HNRNPA1 HNRNPA1L2 HNRNPA1L3 HOXA11 HOXA3 HOXB6
HSD17B11 HSD17B7 HSF2 HSPA13 HSPA1A HSPA1B HSPA2 HYCC2 HYDIN IFNAR2 IFNGR1 IGSF9B IKZF5 IL10RA IL12A IL17RD IL20RB IMMP1L IMPA1 INPP5E INSM2 INSR INTS14 INTS15 INTS2
INTS7 IQCC IRAK2 IRS2 ISL2 ISY1 ISY1-RAB43 ITGA1 JAG1 JMY JRKL KATNAL1 KATNBL1 KBTBD11 KBTBD7 KBTBD8 KCND2 KCNH3 KCNH5 KCNK13 KCNN2 KCTD12 KCTD13 KCTD14 KDSR
KHDRBS3 KIAA0825 KIAA1143 KIAA1191 KIDINS220 KIF14 KIF3A KIF3B KIF3C KIF5A KIF5B KLF15 KLF2 KLF5 KLHDC1 KLHL11 KLHL15 KLHL2 KLHL20 KLHL28 KLHL42 KLHL8 KRABD5 KRR1 KRT222
LACC1 LANCL2 LCA5 LCLAT1 LEMD3 LGI3 LIG4 LIN52 LIN7C LIN9 LIPT2 LMBRD2 LMO2 LMTK2 LONRF1 LOXL1 LPCAT2 LRGUK LRIF1 LRP12 LRRC49 LRRC57 LRRC58 LRRC8C LRRIQ1
LRRIQ3 LSM11 LSM6 LSP1 LYAR LYSMD1 LYSMD3 LYSMD4 LZTS1 MAFG MAGEE1 MAML1 MANEA MAP2K4 MAP2K6 MAP3K10 MAP4K5 MAP7D2 MAP9 MAPK8 MAPRE2 MBD5 MBIP MCM10 MCPH1
MDGA2 MED1 MED12L MED13 MED27 MED30 MEFV MEI4 MEIOC MEIS2 MERTK METTL4 MEX3B MFAP3 MGAT4C MIER3 MIGA1 MINPP1 MIS18A MITF MKRN2OS MMGT1 MMP14 MMS22L MOB1B
MON1B MOSPD2 MPV17L MRPL44 MSANTD3-TMEFF1 MSANTD4 MSX1 MTBP MTF2 MTFMT MTMR2 MTRF1 MTX3 MUC6 MXD1 N4BP2L1 NAP1L2 NAPG NATD1 NCOA7 NDST2 NEDD1 NEIL3 NEXMIF NHLRC2
NKD1 NKD2 NKIRAS1 NKIRAS2 NKX2-8 NKX3-1 NOL9 NOVA1 NR4A2 NRDE2 NRXN3 NSL1 NSMCE3 NSUN3 NTS NUDCD1 OBI1 ODAD2 OGFRL1 ONECUT1 ONECUT2 ORC6 OSBPL11 OSBPL8 OSCP1
OSTM1 OTUB2 OTUD1 OTUD6B OTUD7A OTULIN OXGR1 OXNAD1 PABIR1 PACRGL PAH PAPOLG PAQR3 PARG PAX6 PAXIP1 PCDH20 PCDHA11 PCDHA4 PCDHA5 PCDHB1 PCDHB10 PCDHB11 PCDHB12 PCDHB16
PCDHB2 PCDHB3 PCDHB4 PCDHB6 PCDHB7 PCDHB9 PCDHGA1 PCDHGA3 PCDHGA4 PCDHGA6 PCDHGA7 PCDHGB1 PCDHGB2 PCLO PCNX4 PDCD7 PDCL PDE12 PDGFRL PDP1 PDXP PDZD8 PEDS1 PEDS1-UBE2V1 PELI1
PET117 PGBD1 PGBD2 PGF PGGT1B PGM2L1 PHAX PHF20L1 PI4K2A PID1 PIGA PIK3R5 PJA1 PLAG1 PLEKHA3 PLEKHM3 PLK4 PLPP6 PMAIP1 PMP22 PNMA8A POC5 PODXL POGLUT2 POLB
POLR1F POLR2C POLR3A POLR3F POM121 POM121B POM121C POMGNT2 POMK POU3F2 POU4F3 PPIL3 PPP1R3C PPP2R1B PPTC7 PPWD1 PRDM10 PRDM4 PRKACB PROX1 PRPF18 PRR18 PRXL2C PSMC3IP PSTK
PTAR1 PTCH2 PTER PTPDC1 PTPRE PTS PYGO1 R3HCC1 RAB11FIP2 RAB21 RAB23 RAB27A RAB2B RAB3A RAB8B RAD54B RAD54L2 RANBP2 RANBP6 RASGRP1 RASSF8 RB1CC1 RBAK RBBP5 RBFOX3
RBM11 RBM22 RBM24 RBM48 RBSN RC3H2 RCBTB1 RCBTB2 RDH12 RELT RFX7 RGL1 RGS2 RGS9 RHEBL1 RIC8B RIMOC1 RIMS4 RIOK1 RIPPLY3 RLN1 RLN2 RMC1 RNASEL RNF111
RNF122 RNF144A RNF2 RNF6 RNF8 RNFT2 RNGTT RP9 RPIA RPS6KA6 RPS6KB1 RPS6KL1 RRAGD RRP1B RSPH4A RTTN RUMY1 RUMY2 RUMY3 RUMY4 RUNDC3B SACS SAMD15 SAMD8 SAMTOR
SAV1 SAXO6 SAYSD1 SCAI SCML2 SCN4B SDE2 SEC24A SEC24D SECISBP2L SENP2 SENP5 SESTD1 SFMBT1 SFR1 SFXN1 SGCB SGO1 SGTB SH2B3 SH3BGRL2 SHCBP1 SHLD1 SHOX2 SIKE1
SIMC1 SIPA1L2 SIRT1 SKA1 SKIDA1 SKP2 SLC12A6 SLC16A1 SLC16A9 SLC22A1 SLC22A16 SLC23A2 SLC25A4 SLC26A2 SLC2A12 SLC2A5 SLC30A6 SLC35A5 SLC35B4 SLC35D1 SLC41A1 SLC45A4 SLC4A1AP SLC60A1 SLC60A2
SLC67A2 SLC9A9 SLC9B1 SLC9B2 SLCO4C1 SLF1 SLF2 SLU7 SMARCAD1 SMC5 SMCO4 SMG8 SMIM15 SNAPC1 SNPH SNRK SNRNP48 SNX16 SOCS7 SORBS1 SOX5 SP4 SPART SPATA6L SPDL1
SPEF1 SPICE1 SPIN4 SPINDOC SPRTN SPRY2 SPRY4 SPTY2D1 SRSF4 SRSF6 ST3GAL3 STAM STAMBPL1 STK38L STK4 STOX1 STX11 STX16 STXBP1 SUSD5 SYCP2L SYNM SYNRG SYT3 TAF13
TAF1A TAF2 TAF3 TAF4B TAGLN3 TANGO6 TBC1D22B TBC1D31 TBCCD1 TBP TBPL1 TCEAL9 TCP11L1 TCTN2 TDG TENT4A TENT4B TENT5A TERF2IP TET1 TEX15 TEX30 TFCP2L1 TGDS THAP1
THEMIS2 THUMPD1 TIMM23 TIMM23B TIPE3 TIPIN TIRAP TLR1 TLR3 TLR6 TMCC2 TMCC3 TMED7 TMED7-TICAM2 TMED8 TMEFF1 TMEM117 TMEM128 TMEM132B TMEM161B TMEM170A TMEM170B TMEM171 TMEM184C TMEM209
TMEM216 TMEM263 TMEM39A TMEM64 TMEM68 TMEM74 TMF1 TMOD2 TMTC3 TNFAIP3 TNFRSF11A TNFSF4 TNKS TOR1AIP1 TPST1 TRA2A TRABD2B TRAF6 TRAFD1 TRAK2 TRAM1L1 TRANK1 TRIM21 TRIM23 TRIM68
TRMT11 TRMT6 TRUB1 TSC22D2 TSHZ1 TSPAN33 TTBK2 TTC23 TTC5 TTI2 TTPA TTPAL TUBE1 TUBGCP5 TULP3 TVP23B TVP23C TVP23C-CDRT4 UBE2D1 UBE2W UBN2 UHMK1 ULBP1 ULBP2 ULBP3
USF3 USH1C USP30 USP42 VAMP4 VPS37A WDCP WDR19 WDR24 WDR47 WHAMM XK YARS2 YIPF4 YOD1 YPEL1 YPEL2 ZBTB11 ZBTB39 ZBTB41 ZBTB43 ZBTB6 ZC2HC1A ZC3H12C ZC3H6
ZC3HC1 ZCCHC14 ZCCHC4 ZCCHC9 ZDBF2 ZDHHC13 ZDHHC17 ZDHHC21 ZFAT ZFHX4 ZFP30 ZFP37 ZFYVE27 ZGRF1 ZIC3 ZIK1 ZKSCAN8 ZMYM1 ZNF117 ZNF23 ZNF25 ZNF280C ZNF287 ZNF322 ZNF335
ZNF354C ZNF365 ZNF382 ZNF385B ZNF420 ZNF426 ZNF445 ZNF45 ZNF483 ZNF486 ZNF490 ZNF506 ZNF507 ZNF518A ZNF569 ZNF585A ZNF585B ZNF595 ZNF618 ZNF646 ZNF670 ZNF679 ZNF697 ZNF708 ZNF711
ZNF716 ZNF718 ZNF722 ZNF726 ZNF728 ZNF729 ZNF732 ZNF735 ZNF746 ZNF764 ZNF770 ZNF777 ZNF780A ZNF780B ZNF821 ZNF880 ZNF90 ZRANB1 ZSCAN12 ZSCAN25 ZSCAN26 ZSWIM3 ZSWIM5 ZSWIM6 ZUP1
ZXDA ZXDB

Gene set: PMC8967035-pone.0262378.s009.xlsx-CPI1612 50 nM up-T47D
Study: PMC8967035
